# PMC3562341-pone.0050695.s008.xlsx-Tabelle1-up Regulated Genes

Organism: Homo sapiens
Source: Enrichr library Rummagene signatures
Set type: gene sets mined from supplementary tables of open-access papers
Resource: https://rummagene.com/

Labelled up (252):
ABAT, ABCB1, ABHD3, ABRAXAS1, ABTB3, ADAD1, ANXA2R, AP1G2, APLP2, APMAP, APOBEC4, ARL6IP6, ATG13, ATM, ATP1B1, ATP6V0D1, BCHE, BMAL1, BMP8A, BMP8B, BORCS7, BRD4, BTD, C8orf44-SGK3, CALCOCO1,
CALHM4, CAMTA1, CARHSP1, CCL5, CD69, CDKL5, CDKN1A, CDYL2, CHMP1B, CHTF8, CLCN7, CLK1, CLMN, CREBRF, CSGALNACT2, CSRNP2, CTC1, CTDSP2, CYP2F1, CYP2F2P, DAAM1, DEPDC7, DERPC, DNAJC28, DNMBP,
DOP1B, DUSP18, DYNLT3, EIF4EBP2, ELOVL4, ENO2, EPG5, EPM2AIP1, ERP29, ERRFI1, ETV5, EVI2A, EXT1, EZH1, F11R, FAM117A, FAM149B1, FAM43A, FCER1A, FGD6, FGFR1, FGL2, FIBIN, GABARAPL1, GABARAPL3,
GARRE1, GEM, GET4, GPR108, H1-1, H2AC21, H2AC4, H2AC8, H2BC18, H2BC5, H3C13, H3C14, H3C15, H3C2, HBP1, HERC1, HERPUD2, HEXIM1, HGSNAT, HNRNPH2, IFNK, IL10RA, ING4, IRAG2, IRF7,
ITGA6, ITGAV, KCTD7, KDM6B, KIFBP, KLHL21, KLHL24, KRTAP19-1, KRTAP19-3, KRTAP19-5, KRTAP19-6, KRTAP20-2, LBH, LCE1B, LCE1C, LCE1E, LENG8, LNX2, MAP3K3, MARCHF8, MARF1, MBP, METRNL, MFGE8, MLLT6,
MMP1, MMP16, MORC4, MTHFR, MYLIP, MYO1D, NBEAL1, NDRG1, NEU1, NFYA, NIBAN1, NLRP2, NLRP7, NMT2, NRIP3, NUAK2, OCEL1, OGDH, OPN4, OR4C16, OR4D10, OR4N5, OR4S2, OR5AK2, OR5AK3P,
OR5B12, ORMDL2, OTUD6A, PACS2, PCNX1, PCSK5, PELI1, PGM2L1, PI4KA, PIGB, PKNOX1, PLD3, PMEPA1, PNPLA8, PNRC1, PPDPF, PPIL2, PPP3CA, PRAF2, PRRC2B, PTPN12, PVALB, PYGB, RAB9A, RABIF,
RASD2, RBM14, RBM14-RBM4, RETREG3, RSRP1, SAT1, SERTAD1, SERTAD2, SESN2, SESN3, SGK3, SH2D1B, SHF, SLC1A4, SLC35A5, SLCO3A1, SLFN5, SMIM29, SMPDL3B, SNAP91, SNAPIN, SNTB2, SP2, SPSB3, SPTAN1,
STX17, STX19, STX5, SUN2, SYNE2, SYNJ2, SYNJ2BP, TAF1A, TAS2R39, TBC1D10A, TCAF1, TESK2, TINF2, TMEM140, TMEM50B, TMOD2, TNFRSF10A, TNFRSF10B, TNFRSF10C, TNFRSF10D, TNIK, TOM1L2, TOR1AIP2, TPP1, TRAF4,
TRAK2, TRIB1, TRIM62, TSPAN8, TUFT1, UCP2, UGCG, ULBP1, ULBP2, ULBP3, USP11, USP53, VAMP1, VCL, WBP2, WDR26, WDR47, WNK1, YPEL2, YPEL5, ZBTB20, ZBTB5, ZC2HC1A, ZCCHC14, ZFAND6,
ZNF280C, ZSWIM8

Study: PMC3562341
